DPY19L2P2
Homo sapiens, miEAA, NPInter mature

microRNAs (13):
hsa-miR-3184-3p, hsa-miR-542-3p, hsa-miR-503-3p, hsa-miR-760, hsa-miR-1224-3p, hsa-miR-3129-5p, hsa-miR-199a-5p, hsa-miR-199b-5p, hsa-miR-423-5p, hsa-miR-22-3p, hsa-miR-338-3p, hsa-miR-489-3p, hsa-miR-212-5p
